GO term: inositol hexakisphosphate 6-kinase activity
Species: Homo sapiens
Database: Gene Ontology annotations
Description: Catalysis of the reaction: ATP + 1D-myo-inositol hexakisphosphate = ADP + 6-diphospho-1D-myo-inositol (1,2,3,4,5)pentakisphosphate.
Identifier: GO:0000831
Parent terms: is a inositol hexakisphosphate kinase activity
Aspect: molecular function
Evidence codes: IDA direct assay

Genes annotated directly (1):
- IP6K3 (inositol hexakisphosphate kinase 3): enables, IDA PMID:11502751
